Relations of Homo sapiens KAT7 in curated interaction databases, through Pathway Commons

KAT7 interacts with ABAT (BIND) [PMID 15383276]; ADPRH (BIND) [PMID 15383276]; ADSS2 (BIND) [PMID 15383276]; ALAS2 (BIND) [PMID 15383276]; ALPL (BIND) [PMID 15383276]; APEX1 (BioGRID) [PMID 28986522]; APP (BioGRID) [PMID 21832049]; AR (IntAct/BioGRID/HPRD) [PMID 10930412]; ASXL2 (BioGRID) [PMID 24981860]; ATN1 (BioGRID/HPRD) [PMID 16169070]; BARD1 (BIND/IntAct/BioGRID/HPRD) [PMID 15383276]; BCR (BioGRID) [PMID 36736316]; BGLT3 (BioGRID) [PMID 33543443]; BRD1 (IntAct/BioGRID) [PMID 24981860, 27142060, 27270040, 28514442, 31753913, 33961781]; BRD2 (BioGRID) [PMID 30554943]; BRD3 (BioGRID) [PMID 30554943]; BRD4 (IntAct/BioGRID) [PMID 22761572, 30554943, 32416067]; BRD7 (BioGRID) [PMID 30940648]; BRPF1 (BioGRID) [PMID 24981860, 27270040]; BRPF3 (IntAct/BioGRID) [PMID 24981860, 27270040, 28514442, 31753913, 33961781]; BTN2A1 (HPRD) [PMID 16189514]; CAAP1 (IntAct/BioGRID/HPRD) [PMID 16169070]; CALCOCO2 (IntAct/BioGRID/HPRD) [PMID 16189514, 31515488]; CALML5 (BioGRID) [PMID 24981860]; CBX1 (IntAct/BioGRID) [PMID 26496610].
KAT7 interacts with CBX8 (IntAct/BioGRID/HPRD) [PMID 16169070]; CCAR2 (BioGRID) [PMID 24126058]; CCL3 (BioGRID) [PMID 33961781]; CDC6 (BioGRID) [PMID 16428461]; CDK11A (BioGRID/HPRD) [PMID 15963510, 36736316]; CDK11B (IntAct/BioGRID/HPRD) [PMID 15963510, 21988832, 36736316]; CDT1 (BioGRID) [PMID 18832067, 20980834]; CENPA (BioGRID) [PMID 34079125]; CEP126 (IntAct/HPRD) [PMID 15383276]; CEP70 (IntAct/BioGRID/HPRD) [PMID 16189514, 31515488]; CFTR (IntAct) [PMID 36012204]; CHD4 (BioGRID) [PMID 28977666]; CIT (BioGRID) [PMID 31586073]; CNBP (BioGRID) [PMID 24981860]; COIL (BioGRID) [PMID 34079125]; CSNK1E (IntAct/BioGRID) [PMID 21900206]; CSNK2A1 (BioGRID) [PMID 35271311]; CSNK2B (BioGRID) [PMID 35271311]; CTSD (BioGRID) [PMID 24981860]; DAXX (IntAct/BioGRID) [PMID 26496610]; DDB2 (BioGRID) [PMID 26572825]; DDOST (BioGRID) [PMID 35271311]; DDX11 (IntAct/BioGRID/HPRD) [PMID 16169070]; DPY30 (BioGRID) [PMID 24981860]; DVL3 (IntAct/BioGRID/HPRD) [PMID 16189514, 31515488].
KAT7 interacts with DYNC1I1 (IntAct/BioGRID) [PMID 21900206]; EPC1 (BioGRID) [PMID 27270040]; EPC2 (BioGRID) [PMID 27270040]; EZH2 (BioGRID) [PMID 24457600, 27634302]; FBXO2 (BioGRID) [PMID 33961781]; FBXW7 (BioGRID) [PMID 33658012]; FOXA1 (BioGRID) [PMID 27926873]; G3BP1 (BioGRID) [PMID 24981860]; GATA4 (BioGRID) [PMID 35182466]; GMNN (BioGRID) [PMID 16428461]; H2AC20 (BioGRID) [PMID 15963510]; H2AC4 (BioGRID) [PMID 27248496]; H2AC8 (BioGRID) [PMID 27248496]; H2AZ1 (BioGRID) [PMID 35271311]; H2BC10 (IntAct/BioGRID) [PMID 25281560, 34079125]; H2BC17 (BioGRID) [PMID 24981860]; H2BC21 (BioGRID) [PMID 35271311]; H2BC4 (IntAct/BioGRID) [PMID 25281560, 34079125]; H2BC6 (IntAct/BioGRID) [PMID 25281560, 34079125]; H2BC7 (IntAct/BioGRID) [PMID 25281560, 34079125]; H2BC8 (IntAct/BioGRID) [PMID 25281560, 34079125]; H3-3A (BioGRID) [PMID 36089195]; H3-3B (BioGRID) [PMID 36089195]; H3C1 (BioGRID) [PMID 15963510, 29382722, 36089195]; H3C10 (BioGRID) [PMID 15963510, 29382722, 36089195].
KAT7 interacts with H3C11 (BioGRID) [PMID 15963510, 29382722, 36089195]; H3C12 (BioGRID) [PMID 15963510, 29382722, 36089195]; H3C2 (BioGRID) [PMID 15963510, 29382722, 36089195]; H3C3 (BioGRID) [PMID 15963510, 29382722, 36089195]; H3C4 (BioGRID) [PMID 15963510, 29382722, 36089195]; H3C6 (BioGRID) [PMID 15963510, 29382722, 36089195]; H3C7 (BioGRID) [PMID 15963510, 29382722, 36089195]; H3C8 (BioGRID) [PMID 15963510, 29382722, 36089195]; H4C1 (BioGRID) [PMID 15963510, 19393168, 20129055, 26625199, 27248496, 29382722 and 1 more]; H4C11 (BioGRID) [PMID 15963510, 19393168, 20129055, 26625199, 27248496, 29382722 and 1 more]; H4C12 (BioGRID) [PMID 15963510, 19393168, 20129055, 26625199, 27248496, 29382722 and 1 more]; H4C13 (BioGRID) [PMID 15963510, 19393168, 20129055, 26625199, 27248496, 29382722 and 1 more]; H4C14 (BioGRID) [PMID 15963510, 19393168, 20129055, 26625199, 27248496, 29382722 and 1 more]; H4C15 (BioGRID) [PMID 15963510, 19393168, 20129055, 26625199, 27248496, 29382722 and 1 more]; H4C16 (BioGRID) [PMID 15963510, 19393168, 20129055, 26625199, 27248496, 29382722 and 1 more]; H4C2 (BioGRID) [PMID 15963510, 19393168, 20129055, 26625199, 27248496, 29382722 and 1 more]; H4C3 (BioGRID) [PMID 15963510, 19393168, 20129055, 26625199, 27248496, 29382722 and 1 more]; H4C4 (BioGRID) [PMID 15963510, 19393168, 20129055, 26625199, 27248496, 29382722 and 1 more]; H4C5 (BioGRID) [PMID 15963510, 19393168, 20129055, 26625199, 27248496, 29382722 and 1 more]; H4C6 (BioGRID) [PMID 15963510, 19393168, 20129055, 26625199, 27248496, 29382722 and 1 more]; H4C8 (BioGRID) [PMID 15963510, 19393168, 20129055, 26625199, 27248496, 29382722 and 1 more]; H4C9 (BioGRID) [PMID 15963510, 19393168, 20129055, 26625199, 27248496, 29382722 and 1 more]; HAP1 (BioGRID) [PMID 15383276]; HJURP (BioGRID) [PMID 27270040]; HMGA1 (BioGRID) [PMID 35271311].
KAT7 interacts with HMGN5 (BioGRID) [PMID 35271311]; HNF4A (BIND) [PMID 14988562]; HNRNPCL2 (BioGRID) [PMID 33961781]; HOOK2 (IntAct/BioGRID/HPRD) [PMID 16189514]; IFI16 (BioGRID) [PMID 25693804]; ING3 (IntAct/BioGRID) [PMID 26496610, 27270040]; ING4 (IntAct/BioGRID/HPRD) [PMID 16387653, 17954561, 22334692, 24981860, 26496610, 27270040 and 1 more]; ING5 (IntAct/BioGRID) [PMID 16387653, 17954561, 24981860, 27270040, 28514442, 33961781]; IVL (BioGRID) [PMID 24981860]; JADE1 (IntAct/BioGRID/HPRD) [PMID 16387653, 18684714, 19187766, 22144582, 24739512, 24981860 and 5 more]; JADE2 (IntAct/BioGRID) [PMID 16387653, 24981860, 26186194, 27270040, 28514442, 30833792 and 1 more]; JADE3 (IntAct/BioGRID) [PMID 16387653, 24981860, 27270040, 28514442, 33961781]; JUN (BioGRID) [PMID 16880509]; KAT6A (BioGRID) [PMID 24981860]; KAT6B (BioGRID) [PMID 24981860]; KATNBL1 (IntAct/BioGRID/HPRD) [PMID 16169070]; KCTD13 (IntAct/BioGRID/HPRD) [PMID 16189514]; LGALS7 (BioGRID) [PMID 24981860]; LGALS7B (BioGRID) [PMID 24981860]; LRIF1 (BIND/IntAct/BioGRID) [PMID 15383276]; LURAP1 (BioGRID) [PMID 33961781]; MAP2K1 (BioGRID) [PMID 23319590]; MCM2 (BioGRID/HPRD) [PMID 11278932, 16428461]; MCRS1 (IntAct/BioGRID) [PMID 32296183]; MEAF6 (IntAct/BioGRID/HPRD) [PMID 16387653, 24981860, 27270040, 28514442, 33961781].
KAT7 interacts with MEN1 (BioGRID) [PMID 23508102, 35850772]; MIS18A (BioGRID) [PMID 27270040]; MIS18BP1 (BioGRID) [PMID 27270040]; MYC (BioGRID) [PMID 29467282, 30415952, 36424410]; NECAP1 (BioGRID) [PMID 35271311]; NINL (IntAct/BioGRID) [PMID 16189514, 31515488]; NUCKS1 (BioGRID) [PMID 35271311]; NUMA1 (BioGRID) [PMID 35271311]; NUPR1 (BioGRID) [PMID 32780723]; OIP5 (BioGRID) [PMID 27270040]; ONECUT1 (BIND) [PMID 14988562]; ORC1 (BioGRID/HPRD) [PMID 10438470]; ORC2 (BioGRID) [PMID 16428461]; OST4 (BioGRID) [PMID 35271311]; PACSIN1 (IntAct/BioGRID/HPRD) [PMID 16169070]; PARP1 (BioGRID) [PMID 34079125, 35271311]; PLEKHA4 (BioGRID) [PMID 31091453]; PLK1 (IntAct/DIP) [PMID 18250300]; POF1B (BioGRID) [PMID 24981860]; POLB (IntAct/BioGRID/HPRD) [PMID 16169070]; POLR1E (BioGRID) [PMID 34079125]; POLR1G (BioGRID) [PMID 34079125]; POU5F1 (BioGRID) [PMID 26687479]; PPID (IntAct/BioGRID/HPRD) [PMID 16169070]; PRC1 (BioGRID) [PMID 31586073].
KAT7 interacts with RERE (IntAct) [PMID 16169070]; RGL2 (IntAct/BioGRID/HPRD) [PMID 16169070]; RNF2 (BioGRID) [PMID 24457600]; RPN2 (BioGRID) [PMID 35271311]; RPS10 (IntAct/BioGRID/HPRD) [PMID 16169070]; RPS6KA1 (BioGRID) [PMID 31678930]; RSF1 (BioGRID) [PMID 27270040]; S100A2 (BioGRID) [PMID 33961781]; S100A4 (IntAct/BioGRID) [PMID 26496610]; SAT1 (IntAct/BioGRID/HPRD) [PMID 16169070]; SEPTIN5 (IntAct/BioGRID/HPRD) [PMID 16169070]; SERPINB5 (BioGRID) [PMID 24981860]; SFN (BioGRID) [PMID 24981860]; SGK3 (BioGRID) [PMID 36736316]; SNAPIN (IntAct/BioGRID/HPRD) [PMID 16169070]; SP110 (BioGRID) [PMID 31753913]; SSRP1 (BioGRID) [PMID 35271311]; STT3B (BioGRID) [PMID 35271311]; TAF1 (BioGRID) [PMID 31753913]; TMPO (IntAct/BioGRID) [PMID 26496610]; TP53 (BioGRID) [PMID 17954561]; TRIM67 (BioGRID) [PMID 36215168]; VIM (BIND/IntAct/BioGRID/HPRD) [PMID 15383276, 16169070, 16189514, 21900206]; VIRMA (BioGRID) [PMID 29507755]; VMA21 (BioGRID) [PMID 26496610].
KAT7 interacts with WDR33 (IntAct/BioGRID/HPRD) [PMID 16169070]; XPO1 (BioGRID) [PMID 26673895]; ZBTB2 (BioGRID) [PMID 33301849]; ZBTB8A (IntAct/BioGRID) [PMID 16189514]; ZBTB8B (HPRD) [PMID 16189514]; ZNF165 (IntAct/BioGRID/HPRD) [PMID 16189514, 31515488].
KAT7 is affected by zinc(2+) (IntAct) [PMID 14681455, 16387653, 22144582].
KAT7 is in a complex with ING4 (IntAct/CORUM) [PMID 14681455, 16387653, 22144582]; ING5 (IntAct/CORUM) [PMID 14681455, 16387653, 22144582]; JADE1 (IntAct/CORUM) [PMID 14681455, 16387653, 22144582]; JADE2 (IntAct/CORUM) [PMID 14681455, 16387653, 22144582]; JADE3 (IntAct/CORUM) [PMID 14681455, 16387653, 22144582]; MEAF6 (IntAct/CORUM) [PMID 14681455, 16387653, 22144582].